ENC1
Homo sapiens, miEAA, NPInter mature

microRNAs (164):
hsa-miR-133b, hsa-miR-374b-3p, hsa-miR-485-3p, hsa-miR-137-3p, hsa-miR-432-3p, hsa-miR-1251-5p, hsa-miR-18a-3p, hsa-miR-19b-1-5p, hsa-miR-4291, hsa-miR-3120-3p, hsa-miR-374a-3p, hsa-miR-921, hsa-miR-18b-3p, hsa-miR-382-5p, hsa-miR-624-3p, hsa-miR-373-3p, hsa-miR-668-3p, hsa-miR-548x-3p, hsa-miR-30b-3p, hsa-miR-649, hsa-miR-605-5p, hsa-miR-944, hsa-miR-136-3p, hsa-miR-377-3p, hsa-miR-495-3p,
hsa-miR-133a-3p, hsa-miR-580-3p, hsa-miR-4328, hsa-miR-424-5p, hsa-miR-195-3p, hsa-miR-224-5p, hsa-miR-548b-3p, hsa-miR-374c-5p, hsa-miR-4465, hsa-miR-329-3p, hsa-miR-338-3p, hsa-miR-1265, hsa-miR-1256, hsa-miR-548g-3p, hsa-miR-587, hsa-miR-138-2-3p, hsa-miR-498-5p, hsa-miR-411-3p, hsa-miR-616-3p, hsa-miR-3175, hsa-miR-548o-3p, hsa-miR-4318, hsa-miR-3171, hsa-miR-132-3p, hsa-miR-6835-3p,
hsa-miR-23b-3p, hsa-miR-942-5p, hsa-miR-26b-3p, hsa-miR-19a-3p, hsa-miR-1207-3p, hsa-miR-145-3p, hsa-miR-147a, hsa-miR-576-3p, hsa-miR-552-3p, hsa-miR-455-3p, hsa-miR-194-5p, hsa-miR-655-3p, hsa-miR-148a-3p, hsa-miR-23c, hsa-miR-4735-3p, hsa-miR-493-3p, hsa-miR-33b-3p, hsa-miR-637, hsa-miR-135b-5p, hsa-miR-4329, hsa-miR-494-3p, hsa-miR-769-3p, hsa-miR-6884-5p, hsa-miR-187-3p, hsa-miR-548c-3p,
hsa-miR-5688, hsa-miR-27b-3p, hsa-miR-3143, hsa-miR-548f-3p, hsa-miR-641, hsa-miR-183-3p, hsa-miR-3147, hsa-miR-3180-3p, hsa-miR-192-3p, hsa-miR-15a-3p, hsa-miR-424-3p, hsa-miR-219a-2-3p, hsa-miR-3118, hsa-miR-384, hsa-miR-16-1-3p, hsa-miR-595, hsa-miR-30e-3p, hsa-miR-375-3p, hsa-miR-26a-2-3p, hsa-miR-330-3p, hsa-miR-497-3p, hsa-miR-548s, hsa-miR-541-3p, hsa-miR-365a-3p, hsa-miR-23a-3p,
hsa-miR-362-5p, hsa-miR-431-3p, hsa-miR-380-3p, hsa-miR-100-3p, hsa-miR-582-3p, hsa-miR-548e-3p, hsa-miR-557, hsa-miR-20b-3p, hsa-miR-665, hsa-miR-1323, hsa-miR-1260b, hsa-miR-1260a, hsa-miR-3188, hsa-miR-3135a, hsa-miR-431-5p, hsa-miR-548p, hsa-miR-3199, hsa-miR-3167, hsa-miR-1275, hsa-miR-378c, hsa-miR-520h, hsa-miR-147b-3p, hsa-miR-891b, hsa-miR-646, hsa-miR-491-3p,
hsa-miR-4311, hsa-miR-410-3p, hsa-miR-1297, hsa-miR-599, hsa-miR-339-3p, hsa-miR-186-3p, hsa-miR-586, hsa-miR-3121-3p, hsa-miR-922, hsa-miR-18b-5p, hsa-miR-148b-3p, hsa-miR-130a-3p, hsa-miR-3150a-3p, hsa-miR-205-3p, hsa-miR-211-3p, hsa-miR-96-3p, hsa-miR-129-5p, hsa-miR-106a-3p, hsa-miR-924, hsa-miR-876-3p, hsa-miR-892a, hsa-miR-505-3p, hsa-miR-30d-3p, hsa-miR-4735-5p, hsa-miR-212-3p,
hsa-miR-215-5p, hsa-miR-33a-3p, hsa-miR-214-3p, hsa-miR-15b-5p, hsa-miR-520g-3p, hsa-miR-15b-3p, hsa-miR-103a-2-5p, hsa-miR-1197, hsa-miR-513a-3p, hsa-miR-2278, hsa-miR-548a-3p, hsa-miR-3156-5p, hsa-miR-556-3p, hsa-miR-4289
